# Zscan26 (zinc finger and SCAN domain containing 26)

Organism: Mus musculus
Source: DoRothEA, low-confidence levels D and E
Confidence scale: A (highest, curated) to E (lowest, predicted from motifs or co-expression)

Confidence E, positive mode of regulation (298):
0610030E20Rik 1110059E24Rik 1700030K09Rik 4933427D14Rik 6430571L13Rik Aaas Abcc5 Abhd1 Abhd10 Acbd4 AI837181 Amz2 Anapc4 Ankmy2 Ankrd46 Ap4b1 Aplf Arl10 Armcx1 Armcx2 Atg4c Atp6ap1l Atpsckmt B020011L13Rik Bbs4
Bbs9 Bend5 Bhlhb9 Bloc1s5 Brd8 Brd8dc C87436 Caprin2 Cby1 Ccdc90b Cdc16 Cdk20 Cdkl3 Cdpf1 Cep162 Cep43 Cep63 Cep78 Cep89 Cep97 Cetn3 Cibar1 Cnpy4 Commd3 Cops7b
Cpox Crbn Cript Cryzl1 Cubn Czib Dcp1b Dema1 Det1 Dffb Disp1 Dmap1 Dnmt3a Dtx3 Dusp19 Dzip3 Echdc2 Efcab7 Eif2d Elp2 Epc1 Ercc3 Ercc6 Eri2 Etfbkmt
Fam111a Fam149b Fam161b Fam217b Fam227b Fam228b Fancl Fignl1 Fnta Fpgt Frs3 Fuz Gab1 Gabpb2 Galm Galt Gcfc2 Get1 Gin1 Gnb3 Gopc Gprasp2 Heatr6 Helq Hemk1
Hemk2 Hexim2 Hikeshi Hsdl1 Iffo1 Ift172 Ift38 Ift46 Iftap Igip Ing4 Ino80e Ints4 Ints8 Invs Jrkl Kbtbd3 Kctd7 Klc4 Klhl22 Klhl33 Klhl9 Kmt5b Lipt1 Lman2l
Lrrc37a Lta4h Lysmd1 Med7 Meox2 Mettl25 Mettl4 Mex3b Mitd1 Mks1 Mlh3 Morn4 Mphosph8 Mthfsd Mtif3 Mtnap1 Napepld Ndufaf7 Nek1 Nek9 Nicn1 Nphp1 Nprl2 Nudt17 Nvl
Ogg1 Oma1 Orc4 Osgepl1 Pacs2 Parp16 Patz1 Pcmtd1 Pcmtd2 Pex12 Pgbd1 Pip4k2b Pld6 Pogz Poli Ppox Primpol Psip1 Ptcd2 Ptgr3 Rad51c Rad52 Rad54b Rbm12b1 Rbm12b2
Rbm48 Rbm4b Rcbtb2 Ric8b Rnaseh2c Rnasel Rrp8 Rwdd3 S100pbp Sanbr Sema4f Setd4 Setdb2 Slc27a1 Slc35e2 Slc38a6 Slc46a1 Smarcal1 Smim7 Smim8 Smo Snapc3 Spag8 Spata7 Spef2
Spin2d Spin2e Spin2f Spin2g Ssbp2 Ssty1 Ssty2 Supt20 Supt3 Swt1 Tab1 Taf1a Tamm41 Tars3 Tbc1d19 Tbpl1 Tceal8 Tceanc Tdrp Thap2 Them4 Thyn1 Tia1 Tlr5 Tmem218
Tmem234 Tmem243 Tmem25 Tmem260 Tmem42 Tmem8b Tmod2 Tra2a Traf1 Trim45 Trim68 Trmt10b Trmt13 Ttc14 Ttc5 Tubd1 Usp40 Utp6 Wdr5b Yae1d1 Zbtb26 Zc2hc1a Zc4h2 Zcchc9 Zfhx2
Zfp14 Zfp141 Zfp160 Zfp174 Zfp182 Zfp2 Zfp248 Zfp260 Zfp28 Zfp280d Zfp362 Zfp382 Zfp386 Zfp444 Zfp511 Zfp512 Zfp558 Zfp59 Zfp60 Zfp607a Zfp607b Zfp62 Zfp626 Zfp637 Zfp638
Zfp647 Zfp69 Zfp691 Zfp719 Zfp74 Zfp78 Zfp780b Zfp790 Zfp82 Zfp84 Zfp850 Zfp879 Zfp90 Zfy1 Zfy2 Zkscan3 Zkscan4 Zkscan6 Zkscan7 Zmat1 Zmym1 Zmym6 Zrsr2-ps1
